Organism: Homo sapiens
Source: GenCC gene-disease validity submissions

Genes (1):
- ACBD5 (acyl-CoA binding domain containing 5): moderate (autosomal recessive, Ambry Genetics); strong (autosomal recessive, Labcorp Genetics (formerly Invitae)) PMID:23105016 PMID:27799409; strong (autosomal recessive, G2P) PMID:23105016 PMID:27799409; strong (autosomal recessive, PanelApp Australia) PMID:23105016 PMID:27799409

Disease: retinal dystrophy with leukodystrophy
Identifier: MONDO:0030026
